Set: Checkpoint clamp complex
Species: Homo sapiens
Database: Enrichr library Jensen COMPARTMENTS
Set type: proteins located in a subcellular compartment
Resource: http://compartments.jensenlab.org/

Genes (152):
ACACA, ADCY5, AGA, AGBL4, ALDH1L1, APEX1, ARHGEF16, ARL6IP5, ATAD5, ATM, ATP5ME, ATR, ATRIP, BUD13, C4A, CA13, CA8, CBS, CCNC, CCNG1, CCNO, CCT3, CHEK1, CHEK2, CHM,
CHRNA4, CHTF18, CILK1, CLCA1, CLCA2, CLCA4, COX6A2, CPE, CRYGD, CRYGS, CTDSPL, CYS1, DAG1, DDX17, DDX21, DNA2, DOCK11, EHMT1, EXO1, F2, FARS2, FAT3, FBN2, FETUB, FLVCR2,
FPGS, GAA, GAD1, GAPDHS, GCA, GCAT, GCDH, GCG, GGA3, GGCT, GGT1, GGT2P, GLS, GLYAT, GRIN2D, GUCA1A, H1-6, HMGN4, HOMEZ, HPSE, HSPA1L, HUS1, IFNA2, IFNGR1, ITGA2,
KTN1, LIG1, MAG, MANF, MAP3K8, MFRP, MFSD2A, MICB, MOK, MPG, MPP2, MSH5, MTHFR, MTRR, MUTYH, NBR1, NDUFB2, NEGR1, NPEPPS, OGG1, PAF1, PAXIP1, PBK, PCCA, PDP1,
PGC, POLR3E, PRDM10, PRDM2, PROCR, PTF1A, QARS, RAD17, RAD9A, RASA4, REV1, REV3L, RFC1, RFC2, RFC3, RFC4, RFC5, RHNO1, RIPK4, S100A12, S100A8, SALL1, SBK1, SERPINA1, SERPINB3,
SERPINB5, SERPINB8, SLC12A3, SLC18A1, SLC3A1, SLITRK1, SNORD47, SOD3, SPG21, TANC1, TCTA, TGM2, TNFRSF11A, TOPBP1, TRIO, TRIT1, TSHZ1, TWIST1, TWIST2, UBE2V2, UGCG, UGT8, UNG, VWA7, XPO5,
ZNF423, ZPR1
